Gene list: Human adenovirus 3+7 DNA polymerase (gene: E2B)
Species: Homo sapiens
Database: Enrichr library Virus-Host PPI P-HIPSTer 2020
Set type: human proteins that interact, or are predicted to interact, with a virus or viral protein
Resource: http://phipster.org/

Genes (22):
- APP (amyloid beta precursor protein)
- BAG3 (BAG cochaperone 3)
- BRCA1 (BRCA1 DNA repair associated)
- CDK2 (cyclin dependent kinase 2)
- CTNNB1 (catenin beta 1)
- ELAVL1 (ELAV like RNA binding protein 1)
- GRB2 (growth factor receptor bound protein 2)
- NME6 (NME/NM23 nucleoside diphosphate kinase 6)
- NME7 (NME/NM23 family member 7)
- NME8 (NME/NM23 family member 8)
- PHKG2 (phosphorylase kinase catalytic subunit gamma 2)
- SRSF1 (serine and arginine rich splicing factor 1)
- STAT3 (signal transducer and activator of transcription 3)
- SUMO1 (small ubiquitin like modifier 1)
- SUMO2 (small ubiquitin like modifier 2)
- UBC (ubiquitin C)
- UBD (ubiquitin like modifier D)
- VCAM1 (vascular cell adhesion molecule 1)
- YWHAE (tyrosine 3-monooxygenase/tryptophan 5-monooxygenase activation protein epsilon)
- YWHAG (tyrosine 3-monooxygenase/tryptophan 5-monooxygenase activation protein gamma)
- YWHAQ (tyrosine 3-monooxygenase/tryptophan 5-monooxygenase activation protein theta)
- YWHAZ (tyrosine 3-monooxygenase/tryptophan 5-monooxygenase activation protein zeta)
